cellular response to catecholamine stimulus
Homo sapiens, Harmonizome dataset GO Biological Process Annotations 2023

Any process that results in a change in state or activity of a cell (in terms of movement, secretion, enzyme production, gene expression, etc.) as a result of a catecholamine stimulus. A catecholamine is any of a group of biogenic amines that includes 4-(2-aminoethyl)pyrocatechol [4-(2-aminoethyl)benzene-1,2-diol] and derivatives formed by substitution. (Gene Ontology, GO_0071870)

Link: http://amigo.geneontology.org/amigo/term/GO_0071870
Set type: biological process
Association: gene-biological process associations from curated gene annotations
Measurement: association by literature curation

Genes (20):
- SLC9A1 (solute carrier family 9 member A1)
- PDE4B (phosphodiesterase 4B)
- ABL1 (ABL proto-oncogene 1, non-receptor tyrosine kinase)
- TGM2 (transglutaminase 2)
- PRKN (parkin RBR E3 ubiquitin protein ligase)
- LRRK2 (leucine rich repeat kinase 2)
- RYR2 (ryanodine receptor 2)
- PRKACA (protein kinase cAMP-activated catalytic subunit alpha)
- APLP1 (amyloid beta precursor like protein 1)
- KCNQ1 (potassium voltage-gated channel subfamily Q member 1)
- SIRT2 (sirtuin 2)
- ADCY6 (adenylate cyclase 6)
- SULT1A3 (sulfotransferase family 1A member 3)
- GNB1 (G protein subunit beta 1)
- ATP2B4 (ATPase plasma membrane Ca2+ transporting 4)
- SNCA (synuclein alpha)
- NR4A3 (nuclear receptor subfamily 4 group A member 3)
- DRD5 (dopamine receptor D5)
- GNG2 (G protein subunit gamma 2)
- DRD1 (dopamine receptor D1)
